Disease: Chilblain lupus 1
Species: Homo sapiens
Database: DisGeNET, all sources
UMLS: C0024145
Class: Disease or Syndrome

Score 0.3 or more (3):
TREX1 STING1 SAMHD1

Score 0.1 to 0.3 (1):
- ATRIP (ATR interacting protein)

Score below 0.1, mostly text-mined (3):
GZMA JAK1 EXO1
